Organism: Homo sapiens
Source: Harmonizome dataset PFOCR Pathway Figure Associations 2024
Set type: pathway
Association: protein-pathway associations extracted from figures in published literature
Measurement: association by literature curation

Genes (7):
FYN, GAB2, GRB2, IL3, KIT, LYN, SYK

Set: PMC3004523__F2
Hypothetical roles for LAB-dependent positive signaling (Pathway Figure Optical Character Recognition, )
Study: PMC3004523
Link: https://pfocr.wikipathways.org/figures/PMC3004523__F2.html
